Organism: Bos taurus
Source: Gene Ontology annotations
Aspect: biological process
Evidence codes: IBA biological aspect of ancestor; IDA direct assay; IEA electronic annotation; ISS sequence or structural similarity

Genes annotated directly (6):
- OXT (oxytocin/neurophysin I prepropeptide): involved in, IDA PMID:21656645
- CITED2 (Cbp/p300 interacting transactivator with Glu/Asp rich carboxy-terminal domain 2): involved in, ISS; IBA; IEA
- GHRL (ghrelin and obestatin prepropeptide): involved in, ISS
- CITED1 (Cbp/p300 interacting transactivator with Glu/Asp rich carboxy-terminal domain 1): involved in, IBA
- ZNF366 (zinc finger protein 366): involved in, IBA; IEA
- CITED4 (Cbp/p300 interacting transactivator with Glu/Asp rich carboxy-terminal domain 4): involved in, ISS; IBA

Genes annotated directly: involved in, IEA (10):
ASH2L, BCAS3, CYP27B1, EP300, ESR1, KMT2D, KRT19, RBBP5, SLC34A2, WBP2

Further genes annotated to more specific terms (9):
- A0AAF6ZDH4
- AR (androgen receptor)
- CDK12 (cyclin dependent kinase 12)
- CLDN18 (claudin 18)
- MIR493 (microRNA mir-493)
- OCSTAMP (osteoclast stimulatory transmembrane protein)
- SERPINB9 (serpin family B member 9)
- SFR1 (SWI5 dependent homologous recombination repair protein 1)
- TRIM24 (tripartite motif containing 24)

GO term: response to estrogen
Any process that results in a change in state or activity of a cell or an organism (in terms of movement, secretion, enzyme production, gene expression, etc.) as a result of stimulus by an estrogen, C18 steroid hormones that can stimulate the development of female sexual characteristics.
Identifier: GO:0043627
Synonyms: response to estrogen stimulus; response to oestrogen stimulus
Parent terms: is a response to hormone
Child terms with annotated genes: cellular response to estrogen stimulus (12)
